Organism: Mus musculus
Source: Gene Ontology annotations
Aspect: biological process
Evidence codes: IEA electronic annotation; ISO sequence orthology; ISS sequence or structural similarity

Genes annotated directly (2):
- Cdhr2 (cadherin-related family member 2): involved in, ISS; IEA; ISO
- Cdhr5 (cadherin-related family member 5): involved in, ISS; ISO

GO term: intermicrovillar adhesion
The cell-cell adhesion process by which adjacent microvilli attach to each other through Ca(2+)-dependent adhesion links made of protocadherin-24 and mucin-like protocadherin.
Identifier: GO:0090675
Parent terms: is a homotypic cell-cell adhesion; part of brush border assembly
